Organism: Homo sapiens
Source: UniBind robust binding sites (part 1 of 3)
Method: ChIP-seq peaks with a well-placed motif match, within 1000 bases of a transcription start site; from most of the collection's experiments

Genes with a site, most supported first (7147):
TMEM222, LYSMD1, ENSG00000163156, COPA, NCSTN, ENTPD1-AS1, TSSC4, ZNF408, ARHGAP1, CPSF7, SDHAF2, ENSG00000256591, SF3B2, FYRD1, ZNF384, ENSG00000289303, ARPC3, GTF2H3, EIF2B1, ZNF26, LAMP1, ADPRHL1, SLC39A9, ERH, FCF1,
AREL1, CCNDBP1, AC068724.1, LOC124903478, UBL7, UBL7-DT, UNC45A, CD2BP2, ENSG00000260219, MON1B, POLDIP2, VMA12, ENSG00000258924, RPL23, SNORA21, DHX8, NOL11, SLC38A10, CCDC137, OXLD1, VPS4B, DPP9, ZNF557, MBD3L3, JUNB,
FAM32A, TMEM38A, SMIM7, ENSG00000268790, USE1, UBA52, ZNF226, AC138470.2, ZNF235, RPS7, LOC124907726, UGP2, ENSG00000289943, TPRKB, GCC2, CHCHD5, TRIP12, FBXO36, UBOX5, FASTKD5, TRMT6, MCM8, ENSG00000286235, EDEM2, CPNE1,
RBM12, STK4, STK4-DT, PRPF6, MORC3, AP000692.2, TBC1D22A, TRCR1, ENSG00000186448, ENSG00000233509, CGGBP1, C3orf38, TIMMDC1, ENSG00000272662, RPL32P3, TOPBP1, ENSG00000291042, TTC14, TTC14-DT, NCBP2, NCBP2AS2, SLBP, EXOC1, RPL37, SMIM15,
ENSG00000251279, XRCC4, TMEM167A, ARB2A, ARB2A-DT, RAPGEF6, TAF7, ENSG00000288095, SLC35B3, ENSG00000285219, C6orf89, YKT6, STYXL1, MDH2, CCZ1P1, ENSG00000284707, TNPO3, TPI1P2, PCM1, TRIM35, PTK2B, CLTA, QNG1, IPPK, GAPVD1,
TTF1, DNLZ, SDF4, B3GALT6, AURKAIP1, MRPL20, CDK11B, FO704657.1, CDK11A, ENSG00000227775, WRAP73, LZIC, NMNAT1, AL357140.2, RNU5E-1, AL021155.5, ZBTB17, SZRD1, MUL1, DDOST, LYPLA2, SYF2, AL031432.4, ZNF593, C1orf232,
TAF12, AL360012.1, RNU11, RBBP4, TSLIG1, C1orf94, SNIP1, YRDC, C1orf122, AKIRIN1, LOC130932201, CAP1, NFYC, ZMYND12, PPCS, EBNA1BP2, CFAP57, MIR6733, MED8, SZT2, STIL, KTI12, AL445685.1, ENSG00000285839, TM2D1,
DR1, ENSG00000223745, DNTTIP2, FRRS1, TRMT13, SASS6, LRIF1, AL360270.3, HIPK1, HIPK1-AS1, RNVU1-15, RNVU1-14, AC245014.3, RNVU1-31, LIX1L-AS1, RBM8A, ENSG00000280778, ENSG00000289565, RNVU1-7, RNVU1-22, RNVU1-27, ZNF687, ZNF687-AS1, GBA1, KHDC4,
USF1, ENSG00000289121, UFC1, NDUFS2, PIGC, KIF14, LINC00467, ENSG00000287033, RRP15, TAF1A, TAF1A-AS1, BROX, AIDA, ZNF669, ENSG00000290683, FBH1, ANKRD16, CDC123, NUDT5, DCLRE1C, MINDY3, RSU1, LOC105376435, ACBD5, AL160291.1,
BMS1, ZNF485, CAP1P2, WASHC2C, ENSG00000290460, LINC00842, TIMM23B-AGAP6, TIMM23B, PARG, WASHC2A, WASHC2EP, AL133551.1, DDX21, NUDT13, ZNF518A, AC021037.1, HPS1, HPS1-AS1, ENSG00000289758, ENSG00000166272, SEC23IP, WDR11, WDR11-DT, EDRF1, EDRF1-DT,
AL158835.2, C10orf143, CYP2E1, RPLP2, TRIM66, RPL27A, PSMA1, ENSG00000256206, HPS5, GTF2H1, TSG101, ENSG00000289499, FANCF, LIN7C, BDNF-AS, METTL15, TTC17, AC087276.2, ENSG00000254427, PEX16, TIMM10, SELENOH, ENSG00000254732, OR10W1, TMEM258,
FEN1, MIR611, INCENP, AP002793.1, B3GAT3, UBXN1, OTUB1, TRPT1, NUDT22, PRDX5, TRMT112, CDCA5, ZFPL1, VPS51, KAT5, CFL1, FIBP, SART1, BANF1, EIF1AD, PAAF1, COA4, RPS3, SNORD15A, TMEM126A,
PANX1, MRE11, ANKRD49, MSANTD4, CWF19L2, C11orf52, TIMM8B, SDHD, ENSG00000255292, RBM7, C11orf71, ENSG00000255663, PAFAH1B2, ENSG00000254678, UBE4A, HSPA8, AP000926.2, KDM5A, CCDC77, WNK1, ADIPOR2, CRACR2A, ENSG00000283138, ING4, AC125494.1,
COPS7A, AC125494.3, ENSG00000288814, USP5, EMG1, PHB2, ENSG00000290146, BORCS5, LOH12CR2, DDX47, PYROXD1, RECQL, GOLT1B, AMN1, AMN1-AS1, ALG10, ALG10B, TWF1, ARID2, ENSG00000273015, ENSG00000289229, PRKAG1, COX14, AC074032.1, LETMD1,
DAZAP2, DNAJC14, TMEM198B, RPS26, AC034102.3, ZC3H10, R3HDM2, R3HDM2-DT, PIP4K2C, GIHCG, MON2, KICS2, ENSG00000243024, LLPH, LLPH-DT, TMBIM4, ENSG00000228144, FRS2, CRADD, NUP37, PARPBP, UQCC6, TDG, ENSG00000288744, APPL2,
AC078874.1, FICD, LINC01498, TRAFD1, RBM19, SUDS3, LOC124903031, VPS33A, ENSG00000256861, DHX37, ANKLE2, CHFR, ENSG00000236617, ZNF140, ZNF268, MIPEP, PCOTH, PARP4, CPAP, MTIF3, ENSG00000289827, BRCA2, ZAR1L, MTRF1, COG3,
RNASEH2B, ENSG00000233672, SUGT1, SUGT1-DT, ING1, SUPT16H, LOC107984643, TM9SF1, ENSG00000288820, PPP2R3C, PRORP, ENSG00000258790, KLHL28, TOGARAM1, MIS18BP1, RPL36AL, MGAT2, SOCS4, WDHD1, AP5M1, EXOC5, JKAMP, L3HYPDH, ATP6V1D, EIF2S1,
ZFP36L1, ENSG00000289626, SRSF5, DCAF4, GTF2A1, GTF2A1-AS1, PAPOLA, ENSG00000260806, EMC7, PGBD4, CDIN1, MEIS2, FSIP1, LOC105370941, INO80, TMEM87A, GANC, UBR1, TUBGCP4, ZSCAN29, CTDSPL2, ENSG00000259595, SLC28A2-AS1, AC051619.11, BLOC1S6,
ENSG00000260170, USP8, AP4E1, ENSG00000273674, RSL24D1, PIGB, PIGBOS1, POLR2M, SLTM, GTF2A2, ICE2, RORA-AS1, RPS27L, CSNK1G1, PDCD7, AAGAB, IQCH, HEXA, HEXA-AS1, ENSG00000260729, CLK3, AC100835.1, PSMA4, RPS17, ENSG00000278013,
ENSG00000284803, ENSG00000176700, ENSG00000291159, MPG, JMJD8, UQCC4, TBL3, ENSG00000277602, RNPS1, ENSG00000260778, KCTD5, ENSG00000279901, LOC101929566, ZNF200, HMOX2, NMRAL1, ENSG00000140650, TMEM186, GSPT1, PARN, NTAN1, RRN3, ENSG00000260735, NSMCE1, NSMCE1-DT,
CLN3, ENSG00000261832, ZNF668, ZNF646, RUSF1, RUSF1-DT, ZNF267, CIAPIN1, COQ9, POLR2C, E2F4, FBXL9P, TMEM208, ATP6V0D1, ATP6V0D1-DT, WWP2, COG4, SF3B3, VAC14, AP1G1, ATXN1L, RFWD3, TMPOP2, TAF1C, APRT,
ANKRD11, ENSG00000197912, CHMP1A, SPATA33, VPS53, YWHAE, MYBBP1A, PFN1, TXNDC17, KIAA0753, LOC122526780, PHF23, GPS2, ZBTB4, ENSG00000181222, WRAP53, TP53, ELAC2, COX10, COX10-DT, SMCR8, TOP3A, TVP23B, AC007952.4, SNORD3D,
TNFAIP1, IFT20, SPAG5, ENSG00000227543, NSRP1, AC104984.2, hsa-mir-423, MIR423, MIR3184, PEX12, PIGW, MYO19, MRM1, AATF, CWC25, MIR4727, RPL19, MIEN1, ORMDL3, LRRC3C, AC090844.2, WIPF2, RAB5C, ENSG00000267261, ENSG00000267658,
NAGLU, ENSG00000266929, VPS25, BRCA1, NBR2, NMT1, DCAKD, GOSR2, ENSG00000261886, ENSG00000262633, ENSG00000262879, SP2, ENSG00000264920, SNF8, ENSG00000289021, MRPL27, EME1, LRRC59, MRPS23, LPO, ENSG00000290039, PSMC5, FTSJ3, SMARCD2, FDXR,
GRB2, ENSG00000265342, TMEM94, SEC14L1, SNHG20, SCARNA16, MIR6516, TNRC6C, PGS1, USP36, HGS, ARL16, CYBC1, AC132938.6, NARF, NARF-AS2, MYL12A, AP005329.3, CHMP1B, MPPE1, AP001269.4, PTPN2, SEH1L, ZNF519, PIK3C3,
C18orf32, AC100778.3, MIR1539, NARS1, ATP8B1-AS1, PTBP1, SBNO2, RPS15, PLK5, AC027307.1, MKNK2, GADD45B, AC092068.1, MIR7850, FZR1, DAPK3, YJU2, ENSG00000280247, ARHGEF18, ENSG00000267852, XAB2, PET100, ENSG00000268400, RAB11B, MIR4999,
RAB11B-AS1, ZNF558, MBD3L1, AC008734.2, ZNF317, WDR83OS, ENSG00000269590, DHPS, ENSG00000285589, RAD23A, C19orf53, AC008686.1, NDUFB7, AP1M1, AC020911.3, RPL18A, ENSG00000273654, GATAD2A, TSSK6, NDUFA13, ENSG00000258674, ATP13A1, ZNF101, ZNF430, ZNF431,
ZNF708, ZNF738, ZNF493, ZNF429, ZNF100, ZNF724, ZNF675, POP4, CEP89, FAAP24, ZNF599, LIN37, SDHAF1, ZNF585A, ZNF585B, RPS16, ZNF780A, AC005614.1, ENSG00000269749, SHKBP1, RPS19, ZNF45, ZNF221, ZNF155, ZNF230,
ZNF230-DT, ZNF227, ZNF112, ZNF180, CLPTM1, TRAPPC6A, BLOC1S3, FBXO46, CCDC61, SLC1A5, AC008622.2, GRWD1, PRRG2, NOSIP, NR1H2, CTU1, ZNF175, ENSG00000289967, ZNF350, ZNF841, ZNF766, ZNF701, ZNF611, ZNF321P, ZNF816,
ZNF816-ZNF321P, ZNF160, ZNF845, ZNF765, RPS9, AC245052.1, ENSG00000267265, AC010327.5, AC010327.7, ZNF579, ZNF581, EPN1, AC008735.2, ZNF787, ZNF444, ZNF582, ZNF582-DT, ZNF264, ZNF805, ZNF460, ZNF460-AS1, ZNF419, ENSG00000268107, ZNF211, ZNF552,
ENSG00000268750, ZNF587B, ZNF587, ZNF417, ENSG00000269476, ZNF418, ERVK3-1, ZNF837, RPS5, MIR4754, NOL10, RN7SL832P, LDAH, RMDN2, SRSF7, GEMIN6, THADA, CALM2, ENSG00000273269, PPP1R21, ENSG00000272663, VRK2, AC068193.1, FANCL, AC007250.1,
MEIS1, C2orf42, DGUOK, POLE4, TGOLN2, ENSG00000290110, RNF181, ENSG00000288858, TMEM127, CIAO1, KANSL3, UNC50, COA5, MITD1, MRPL30, RPL31, AC016738.1, POLR1B, ACTR3, ACTR3-AS1, AC110769.2, SFT2D3, UGGT1, ENSG00000289982, VMA22,
IMP4, AC097532.2, AC097532.3, PSMD14, PSMD14-DT, COBLL1, DYNC1I2, GPR155, ENSG00000226853, WDR75, ENSG00000288866, BZW1, BZW1-AS1, CARF, WDR12, MRPL44, MFF, MFF-DT, ANKMY1, DUSP28, LINC03100, ENSG00000291147, RBCK1, PSMF1, AL110114.1,
STK35, SNRPB, ZNF343, ENSG00000256566, IDH3B, ENSG00000228293, PCED1A, VPS16, SHLD1, SNRPB2, AL034428.1, ZNF133, LINC00652, LCDR, XRN2, AL117332.1, APMAP, AL035661.2, MCTS2, TPX2, ENSG00000289492, CHMP4B, ZNF341-AS1, ENSG00000235214, EIF6,
TTPAL, PIGT, ZNF335, SLC9A8, DPM1, MOCS3, AURKA, CSTF1, RTF2, MTG2, ENSG00000289537, DIDO1, GID8, LOC105377134, LTN1, RCAN1, ENSG00000288711, SETD4, ENSG00000236677, CFAP410, AP001062.2, MCM3AP, YBEY, TFIP11, TFIP11-DT,
Z99774.1, MIATNB, ENSG00000275942, ENSG00000276991, THOC5, ASCC2, ENSG00000275656, TXN2, GGA1, TOMM22, ENSG00000228274, RANGAP1, PACSIN2, TRNT1, TADA3, ARPC4, ARPC4-TTLL3, CCDC174, EAF1, METTL6, AZI2, ZCWPW2, ENSG00000283563, ULK4, ENSG00000228350,
CCDC71, GPX1, POC1A, TASOR, ZNF717, NSUN3, DHFR2, TMEM39A, ZNF148, ENSG00000289324, RPN1, COPG1, ASTE1, NEK11, RYK, DBR1, SSR3, LEKR1, RNA5SP146, AC092944.1, EIF5A2, AC061708.1, EIF2B5, ENSG00000272721, VPS8,
ENSG00000231770, FBXO45, WDR53, PIGG, ZNF721, MAEA, RNF4, SLC75A1, ENSG00000249673, ACOX3, TRMT44, MIR548I2, WDR1, BOD1L1, MIR5091, PGM2, TMEM33, ENSG00000249771, ANKRD17, ANKRD17-DT, MTHFD2L, AC093677.2, SEC31A, H2AZ1, ENSG00000245322,
UBE2D3, ENSG00000246560, RPL34, RPL34-DT, EXOSC9, TMA16, HPF1, GALNT7, GALNT7-DT, SLC25A4, FRG1, FRG1-DT, ENSG00000248925, PDCD6, PDCD6-AHRR, ENSG00000188002, SDHAP3, NSUN2, SRD5A1, ZNF622, ENSG00000289112, C5orf34, AC114956.1, ARL15, ENSG00000288957,
SLC38A9, SETD9, AC008937.1, ZSWIM6, ENSG00000288936, KIF2A, ENSG00000288643, ERBIN, AC093523.1, AP3B1, ZFYVE16, ENSG00000289317, AC026726.1, AC010595.1, COX7C, LYSMD3, SLC25A46, CSNK1G3, ENSG00000288766, RAD50, ZCCHC10, ENSG00000287054, CDKL3, SRA1, IK,
NDUFA2, MIR3655, WDR55, ZMAT2, DIAPH1, ENSG00000228737, FBXO38, ENSG00000247199, GRPEL2, ENSG00000285736, RPS14, SLC36A1, G3BP1, LOC100652758, THG1L, TTC1, Y_RNA, SLU7, RARS1, BLOC1S5, BLOC1S5-TXNDC5, MCUR1, ZNF184, AL021918.5, SKIC2,
NELFE, PFDN6, WDR46, MIR6834, RPS10, RPS10-NUDT3, MTCH1, ZFAND3, ZFAND3-DT, TOMM6, PEX6, MAD2L1BP, CENPQ, MMUT, CYB5R4, TBX18, AKIRIN2, ATG5, ECHDC1, MTFR2, VTA1, NMBR, FUCA2, SF3B5, MRPL18,
TCP1, PSMB1, DNAAF5, PRKAR1B, INTS1, AP5Z1, CCZ1, ENSG00000290835, CCZ1B, RPA3, UMAD1, ENSG00000283549, GARS1, ENSG00000196295, LSM5, VPS41, POLR2J4, ENSG00000273432, ENSG00000290872, DBNL, ENSG00000288746, NUDCD3, DDX56, PPIA, CHCHD2,
ZNF680, ZNF138, ZNF273, ERV3-1, ZNF92, TMEM248, NSUN5, RHBDD2, MTERF1, LOC112267986, ANKIB1, KRIT1, ENSG00000285953, ENSG00000289027, GATAD1, TMBIM7P, TECPR1, ARPC1A, ENSG00000284292, LOC105375421, PDAP1, BUD31, TRIM4, ZKSCAN1, ZSCAN21,
MCM7, AP4M1, POLR2J3-UPK3BL2, POLR2J3, PMPCB, DNAJC2, PSMC2, LARP1BP2, CBLL1, CBLL1-AS1, LSM8, EXOC4, CYREN, AC083862.3, TPK1, ERICH1, MCPH1, MCPH1-DT, MTMR9, AF131216.4, CCAR2, BIN3, R3HCC1, ELP3, INTS9,
HMBOX1, UBXN8, MAK16, SLC20A2, SMIM19, FNTA, ATP6V1H, RPS20, SNORD54, ENSG00000253603, CHCHD7, UBXN2B, RDH10, RPL7, GDAP1, AC103952.1, VIRMA, VIRMA-DT, VPS13B, VPS13B-DT, SLC25A32, DCAF13, EIF3H, TAF2, AP005717.2,
ATAD2, NTAQ1, ZNF572, ZNF623, ZNF34, RPL8, MIR6850, CDC37L1, CDC37L1-DT, RPS6, DNAI1, FAM219A, PIGO, PIGO-AS1, TOMM5, ENSG00000256966, EXOSC3, FRG1HP, CKS2, SECISBP2, IARS1, ZNF169, LINC02603, ERP44, INVS,
SLC44A1, ARPC5L, ENSG00000289285, RABEPK, TTC16, PTRH1, DPM2, LRRC8A, KYAT1, TOR1A, GTF3C5, LOC105376306, PMPCA, ENTR1, SNHG7, TPRN, TOR4A, AKAP17A, OFD1, TRAPPC2, GEMIN8, AP1S2, DDX3X, ZNF81, ZNF182,
SPACA5, GNL3L, LAS1L, IGBP1, TAF1, PGK1, ATP7A, ENSG00000248503, CSTF2, SLC25A53, STEEP1, SLC25A14, ENSG00000274775, ENSG00000290740, RPL10, AC245140.2, G6PD, IKBKG, VAMP7, ENSG00000225880, LINC01128, ENSG00000230021, NOC2L, AL390719.3, C1orf159,
ENSG00000290854, FAAP20, MORN1, RER1, TPRG1L, AL513320.1, LRRC47, CEP104, DFFB, RNF207, ENSG00000226944, CAMTA1, ENSG00000237436, Z98884.1, RERE, ENO1, ENO1-AS1, H6PD, PIK3CD-AS2, UBE4B, DFFA, SRM, MTOR, UBIAD1, KIAA2013,
MIIP, DHRS3, AC254633.1, ENSG00000288927, PRDM2, FHAD1, DDI2, RNU1-1, AL137802.2, RNU1-2, BX284668.6, ENSG00000290122, SDHB, RCC2, ENSG00000290096, ACTL8, UBR4, CAPZB, ENSG00000158747, MICOS10, MICOS10-DT, ENSG00000270136, UBXN10, CAMK2N1, ENSG00000236216,
RAP1GAP, USP48, CDC42, ENSG00000285752, KDM1A, TEX46, ID3, RPL11, GALE, HMGCL, FUCA1, PNRC2, RCAN3, RSRP1, AL031432.3, ENSG00000261349, ENSG00000259984, TMEM50A, MTFR1L, AL020996.1, AUNIP, AL033528.2, HMGN2, RPS6KA1, ENSG00000289452,
GPN2, GPATCH3, SLC9A1, MAP3K6, WASF2, AHDC1, RPA2, SESN2, MED18, PHACTR4, TRNAU1AP, GMEB1, YTHDF2, ENSG00000289291, LINC01756, MATN1-AS1, PEF1, ENSG00000235790, AC114488.3, AL354919.2, AL354919.1, EIF3I, TMEM234, HDAC1, AL109945.1,
ZSCAN20, TMEM35B, ENSG00000284773, SFPQ, ZMYM4, AGO1, ADPRS, GNL2, AL513220.1, MTF1, INPP5B, SF3A3, MYCBP, ENSG00000273637, PPIEL, PABPC4, PPIE, LINC02811, ZMPSTE24, ENSG00000259943, ZFP69, ZNF684, PPIH, YBX1, ENSG00000285728,
ZNF691, ZNF691-DT, ENSG00000288955, ELOVL1, ENSG00000288772, DPH2, CCDC24, DMAP1, RNU5D-1, RPS8, SNORD46, AL592166.1, SNORD55, LINC01144, TOE1, MUTYH, MMACHC, CCDC163, NASP, ENSG00000289407, GPBP1L1, TMEM69, KLHL27, RAD54L, LRRC41,
UQCRH, NSUN4, MKNK1, EFCAB14, LINC00853, ENSG00000225506, FOXD2, SPATA6, TXNDC12, ORC1, PRPF38A, SCP2, CPT2, CZIB, CZIB-DT, MAGOH, MAGOH-DT, NDC1, YIPF1, PARS2, DHCR24, ENSG00000233203, AC096536.2, USP24, MIR4422HG,
OMA1, AL035411.3, MYSM1, NFIA, AC099791.3, USP1, ATG4C, ITGB3BP, EFCAB7, JAK1, ENSG00000288804, LEPR, LEPROT, MIER1, SLC35D1, IL23R, SERBP1, GADD45A, CTH, ZRANB2, ZRANB2-DT, CRYZ, TYW3, RABGGTB, SNORD45C,
MIGA1, RNA5SP21, RPF1, CTBS, ENSG00000284882, C1orf52, BCL10, ENSG00000223653, ZNHIT6, SH3GLB1, CLCA4-AS1, HS2ST1, SELENOF, PKN2, PKN2-AS1, GTF2B, KYAT3, RBMXL1, LRRC8B, AL596214.1, ZNF326, ENSG00000228175, HFM1, BTBD8, RNU6-210P,
MTF2, ALG14, AGL, SLC35A3, AC118553.1, ENSG00000283761, DBT, ENSG00000230287, RTCA, ENSG00000224616, CDC14A, EXTL2, AC104506.1, RNPC3, RNPC3-DT, PRMT6, SLC25A24, AL359258.2, ENSG00000280186, AL359258.1, SLC25A24P1, EEIG2, PRPF38B, ENSG00000290126, STXBP3,
CLCC1, TAF13, TMEM167B, TMEM167B-DT, AL356488.2, SCARNA2, PSRC1, PSMA5, ATXN7L2, CYB561D1, GNAI3, ENSG00000290117, AMPD2, GNAT2, GSTM4, AL450468.2, LAMTOR5, LAMTOR5-AS1, AL360270.1, CEPT1, DRAM2, CAPZA1, PHTF1, DCLRE1B, AP4B1,
TRIM33, BCAS2, NRAS, CSDE1, SIKE1, ATP1A1-AS1, TTF2, CD101-AS1, WDR3, GDAP2, SPAG17, LOC105378930, SEC22B, NBPF8, RNVU1-19, AC253572.2, SRGAP2C, RUMY2, RNVU1-23, RNVU1-2A, RNVU1-28, ENSG00000286620, POLR3C, RNF115, POLR3GL,
ANKRD34A, TXNIP, HJV, NBPF12, RNVU1-8, FMO5, NBPF11, ENSG00000232265, RNVU1-2, MIR6077, RNVU1-3, H2BC18, SF3B4, APH1A, MRPS21, PRPF3, RPRD2, TARS2, GOLPH3L, SETDB1, GABPB2, CDC42SE1, VPS72, PSMD4, RFX5,
RFX5-AS1, PSMB4, POGZ, SNX27, MRPL9, OAZ3, THEM4, INTS3, GATAD2B, LOC101928059, ENSG00000289935, CRTC2, SLC39A1, AL358472.4, CREB3L4, JTB, JTB-DT, RPS27, TPM3, UBAP2L, LTAP1, HAX1, ADAR, PBXIP1, PYGO2,
ENSG00000271380, SHC1, CKS1B, FLAD1, ADAM15, DPM3, TRIM46, KRTCAP2, MUC1, THBS3, MTX1, GBA1LP, SCAMP3, FDPS, RUSC1, RUSC1-AS1, MSTO1, AL353807.2, ENSG00000203761, GON4L, RIT1, RXFP4, LOC105371729, SSR2, LMNA,
SLC25A44, TMEM79, SMG5, TSACC, CCT3, IQGAP3, GPATCH4, BCAN-AS2, METTL25B, ISG20L2, MRPL24, HDGF, PRCC, SH2D2A, SPTA1, IFI16, AIM2, ENSG00000290105, TAGLN2, PIGM, PEX19, ITLN1, F11R, USP21, SDHC,
ENSG00000289141, AL592295.4, AL592295.5, AL590385.1, ATF6, ATF6-DT, UHMK1, HSD17B7, NUF2, RGS5, LOC127814295, ALDH9A1, ENSG00000215838, TMCO1, ENSG00000224358, ENSG00000234142, SFT2D2, BLZF1, NME7, SELL, FIRRM, METTL18, SCYL3, GORAB, GORAB-AS1,
FMO4, PRRC2C, VAMP4, METTL13, PRDX6, PRDX6-AS1, KLHL20, DARS2, CENPL, RC3H1, RC3H1-DT, RABGAP1L, MRPS14, COP1, ENSG00000236021, AXDND1, TOR1AIP1, AL353708.3, QSOX1, STX6, IER5, ENSG00000289589, RNASEL, SMG7, SMG7-AS1,
RGL1, ARPC5, EDEM3, NIBAN1, IVNS1ABP, ENSG00000273004, TPR, ODR4, ZBTB41, ENSG00000290127, DENND1B, LOC124904478, ENSG00000290125, DDX59, DDX59-AS1, TIMM17A, RNPEP, PTPN7, LGR6, UBE2T, ENSG00000228288, AC098934.4, RABIF, TMEM183A, ATP2B4,
ZC3H11A, ZBED6, SNRPE, MDM4, RNA5SP75, RBBP5, LEMD1, ELK4, IKBKE, RASSF5, ENSG00000236911, PLXNA2, C1orf74, UTP25, RNU5A-8P, ENSG00000288738, NENF, LOC105372906, NSL1, TATDN3, ANGEL2, CENPF, KCTD3, MIA3, SEPTIN7P13,
ENSG00000291068, RN7SKP49, WDR26, SDE2, ENSG00000289341, ACBD3, PARP1, LOC124904530, ZNF678, IBA57, TRIM11, AL139288.1, FTH1P2, NUP133, ENSG00000223635, GALNT2, TTC13, ARV1, GNPAT, FSAF1, SPRTN, EXOC8, KCNK1, ENSG00000289305, COA6,
COA6-AS1, LINC01132, LNCATV, RBM34, ENSG00000289114, ARID4B, GGPS1, TBCE, LOC124904559, B3GALNT2, EDARADD, LGALS8, LGALS8-AS1, HEATR1, MTR, KMO, EXO1, ENSG00000288723, MAP1LC3C, LINC01347, CEP170, ADSS2, TFB2M, CNST, ZNF670-ZNF695,
ZNF670, ZNF124, ZNF496, ZNF496-DT, ENSG00000289728, SH3BP5L, MIR3124, ZNF672, ZNF692, ZNF692-DT, LARP4B, GTPBP4, AL359878.1, WDR37, PFKP, AL357833.1, AL513303.1, AKR1E2, ENSG00000228685, TASOR2, GDI2, AL596094.1, MIR3155A, MIR3155B, PRKCQ-AS1,
LOC105376387, KIN, ATP5F1C, TAF3, LOC124902542, CELF2, ENSG00000289920, UPF2, PHYH, PRPF18, MEIG1, ENSG00000237470, RPP38, RPP38-DT, PTER, TRDMT1, ST8SIA6-AS1, ST8SIA6, NSUN6, ARL5B, DNAJC1, COMMD3, COMMD3-BMI1, OTUD1, AL512603.2,
ARHGAP21, ENSG00000228667, THNSL1, PDSS1, SELENOOLP, ENSG00000279212, MASTL, YME1L1, WAC, ENSG00000254635, ARHGAP12, EPC1, ITGB1, ITGB1-DT, CUL2, CREM, AL392046.1, ENSG00000288893, ZNF33A, ENSG00000290535, SEPTIN7P9, LOC441666, ZNF33B, LOC105378268, HNRNPF,
ZNF239, ZNF22-AS1, ZNF22, PARGP1, TIMM23, BMS1P1, ENSG00000254929, AC245041.2, ENSG00000226200, ASAH2B, AL589794.2, ZWINT, LOC124902546, UBE2D1, CDK1, ADO, LOC124902439, DNAJC12, TACR2, DNAJB12, ECD, FAM149B1, MRPS16, ENSG00000227540, PPP3CB,
PPP3CB-AS1, BMS1P4-AGAP5, GLUD1P3, BMS1P4, ENSG00000290737, SEC24C, LOC124902453, ZSWIM8, SAMD8, VDAC2, COMTD1, POLR3A, RPS24, ZCCHC24, TMEM254, ENSG00000230091, ANXA11, GHITM, SNCG, SHLD2, GLUD1, IFIT3, PANK1, KIF20B, AL157400.3,
TNKS2, TNKS2-DT, BTAF1, KIF11, CEP55, FRA10AC1, NOC3L, TM9SF3, ARHGAP19, ARHGAP19-SLIT1, RRP12, AL355490.2, ZDHHC16, EXOSC1, ZFYVE27, R3HCC1L, SLC25A28, ENSG00000260475, COX15, CUTC, ENSG00000285932, CHUK, ENSG00000227492, CWF19L1, BLOC1S2,
OLMALINC, ENSG00000289301, HIF1AN, MRPL43, TWNK, LZTS2, KAZALD1-DT, BTRC, POLL, DPCD, FBXW4, AC010789.2, LINC03046, NPM3, OGA, KCNIP2-AS1, ARMH3, HPS6, LDB1, NOLC1, GBF1, NFKB2, FBXL15, TRIM8, BORCS7,
ENSG00000270316, AL358790.1, NT5C2, TAF5, PDCD11, ATP5MK, AL121929.2, SLK, ENSG00000289744, LOC102724351, SFR1, GSTO1, GSTO2, ITPRIP, ADD3, ADD3-AS1, SMNDC1, PDCD4, ENSG00000203497, SHOC2, BBIP1, ACSL5, ZDHHC6, VTI1A, TCF7L2,
ENSG00000234393, NHLRC2, DCLRE1A, TRUB1, SHTN1, AC023283.1, RAB11FIP2, CASC2, FAM204A, LINC00867, EIF3A, ENSG00000289126, SFXN4, PRDX3, TIAL1, BAG3, INPP5F, ATE1, FAM24B, C10orf88B, PSTK, IKZF5, BUB3, LHPP, BCCIP,
UROS, FANK1, MKI67, FP565171.1, LRRC27, BET1L, RIC8A, SIRT3, PSMD13, ENSG00000289568, NLRP6, IFITM2, ENSG00000288681, IFITM1, PKP3, RASSF7, LMNTD2, PHRF1, IRF7, AP006621.4, PIDD1, CTSD, SLC67A1, CARS1, AC108448.3,
ZNF195, FAM86GP, AC127526.4, NUP98, PGAP2, STIM1, STIM1-AS1, AC090587.2, RRM1, TRIM68, ENSG00000221031, ENSG00000285498, HBD, ENSG00000229988, ENSG00000290652, TRIM34, TRIM5, TRIM3, ARFIP2, TIMM10B, ENSG00000283977, RRP8, ILK, AC091564.2, TAF10,
MRPL17, ZNF215, AC087280.2, EIF3F, TMEM9B, ENSG00000254860, AP006259.1, TMEM41B, IPO7, ZNF143, ZNF143-AS1, WEE1, AMPD3, LINC00958, BTBD10, AC021269.3, FAR1, ENSG00000254791, COPB1, C11orf58, RPS13, PIK3C2A, SAAL1, ENSG00000255254, LDHA,
UEVLD, SPTY2D1, ZDHHC13, E2F8, NAV2, ENSG00000270607, PRMT3, DNAJC24, DCDC1, WT1-AS, WT1, EIF3M, QSER1, CSTF3, CSTF3-DT, HIPK3, LMO2, ENSG00000220204, TRIM44, COMMD9, RAG1, TRAF6, ENSG00000280331, ALKBH3, ENSG00000246250,
ACCS, SLC35C1, ENSG00000255007, ATG13, HARBI1, CSTPP1, NR1H3, ACP2, MADD, SPI1, PSMC3, KBTBD4, NDUFS3, AGBL2, NUP160, APLNR, CLP1, ZDHHC5, MED19, TMX2, TMX2-CTNND1, CTNND1, LPXN, ZFP91, ENSG00000255073,
FAM111A, FAM111A-DT, LOC100422399, OSBP, ENSG00000255139, MRPL16, PRPF19, ENSG00000257052, TMEM109, TMEM109-DT, TMEM138, CYB561A3, TMEM216, LOC105369329, ENSG00000289268, SCGB1A1, TUT1, ENSG00000255508, GANAB, TTC9C, ZBTB3, POLR2G, TMEM179B, AP001160.3, TMEM223,
MIR6514, STX5, STX5-DT, SLC3A2, MARK2, COX8A, ENSG00000256100, MACROD1, STIP1, ENSG00000289486, FERMT3, DNAJC4, PPP1R14B, PPP1R14B-AS1, BAD, GPR137, ESRRA, SF1, ENSG00000269038, MAP4K2, MEN1, ATG2A, BATF2, ARL2, ARL2-SNX15,
MRPL49, FAU, SYVN1, SPDYC, TIGD3, NEAT1, ENSG00000278050, ENSG00000278144, EHBP1L1, ENSG00000289339, ENSG00000290026, KCNK7, PCNX3, SIPA1, RNASEH2C, MUS81, RAB1B, ENSG00000254762, YIF1A, BRMS1, B4GAT1-DT, SLC29A2, DPP3, ENSG00000255517, ZDHHC24,
ACTN3, RCE1, PC, ANKRD13D, AP001885.2, POLD4, AP003419.2, PPP1CA, AIP, TCIRG1, ENSG00000289908, C11orf24, LOC105369363, PPP6R3, IGHMBP2, MRPL21, ENSG00000255606, LTO1, FADD, CTTN, ENSG00000246889, NADSYN1, RNF121, XNDC1N, XNDC1N-ZNF705EP-ALG1L9P,
NUMA1, LRRC51, LRTOMT, LAMTOR1, ANAPC15, ARAP1, FCHSD2, RELT, FAM168A, RAB6A, AP002770.1, MRPL48, C2CD3, PPME1, SPCS2, XRRA1, NEU3, ARRB1, SERPINH1, UVRAG, ENSG00000255507, TSKU, TSKU-AS1, ACER3, CLNS1A,
INTS4, ALG8, KCTD21-AS1, PRCP, DDIAS, PCF11, ENSG00000269939, ANKRD42, ANKRD42-DT, DLG2, TMEM126B, CREBZF, ENSG00000254699, EED, ENSG00000288809, HIKESHI, CTSC, LOC101929174, CHORDC1, ENSG00000280367, TAF1D, BKGD, ENSG00000284057, MED17, PIWIL4,
CWC15, KDM4D, FAM76B, CEP57, MTMR2, CCDC82, JRKL, BIRC2, ENSG00000288833, TMEM123, RPL21P96, DCUN1D5, CARD18, ALKBH8, CUL5, AP003307.1, NPAT, ATM, C11orf65, POGLUT3, ENSG00000287245, ALG9, PIH1D2, NKAPD1, IL18,
PTS, LINC02762, USP28, BUD13, BUD13-DT, ZPR1, CEP164, AP000892.1, MPZL3, ATP5MG, AP001267.1, ENSG00000285827, AP001267.4, ARCN1, RPS25, TRAPPC4, ENSG00000283704, VPS11, LOC124902769, H2AX, DPAGT1, ENSG00000289124, HINFP, ZNF202, ENSG00000290080,
VWA5A, OR8F1P, OR8G2P, ENSG00000229386, SPA17, SIAE, MSANTD2, MSANTD2-AS1, CCDC15, CCDC15-DT, TMEM218, ENSG00000289631, EI24, STT3A, ENSG00000149557, FOXRED1, SRPRA, ENSG00000287426, PRDM10, PRDM10-DT, APLP2, VPS26B, NCAPD3, LINC02714, NINJ2,
NINJ2-AS1, RAD52, DCP1B, AC005342.1, ITFG2, ITFG2-AS1, ENSG00000258325, TEAD4, PARP11, FERRY3, RAD51AP1, AKAP3, NDUFA9, ENSG00000255639, ENSG00000256417, TNFRSF1A, TAPBPL, CD27-AS1, NCAPD2, MRPL51, GAPDH, ENSG00000255966, ENSG00000269968, NOP2, TPI1,
LRRC23, C12orf57, RNU7-1, U47924.2, PTPN6, C1RL, C1RL-AS1, RBP5, SLC2A3, C3AR1, NECAP1, ENSG00000279865, FAM90A1, ALG1L10P, M6PR, GABARAPL1, MAGOHB, STYK1, SMIM10L1, AC134349.1, ETV6, CDKN1B, GPRC5D-AS1, PLBD1, PLBD1-AS1,
WBP11, C12orf60, ARHGDIB, STRAP, EPS8, AEBP2, LDHB, ENSG00000285854, KCNJ8, CMAS, C2CD5, ENSG00000250166, DNAI7, ETFRF1, SSPN-AS1, ITPR2, INTS13, FGFR1OP2, MED21, MRPS35, ENSG00000256377, CCDC91, AC022364.1, FAR2, ERGIC2

Transcription factor: ELF4 (E74 like ETS transcription factor 4)
